# GOBP_RETROGRADE_TRANSPORT_VESICLE_RECYCLING_WITHIN_GOLGI

Organism: Homo sapiens
Source: MSigDB 2026.2.Hs, GO biological process

retrograde transport, vesicle recycling within Golgi

Members (11):
COG1 COG2 COG3 COG4 COG5 COG6 COG7 COG8 DOP1A DOP1B GOLGA5

Exact source: GO:0000301
